# Telithromycin

Organism: Homo sapiens
Source: DSigDB
Evidence: text mining of abstracts

Genes named with it (2):
- CDT1 (chromatin licensing and DNA replication factor 1): PMID 23292024, 23401306, 20621639, 22764569, 22764569
- HLP (hyperkeratosis lenticularis perstans): PMID 22398966, 19755414, 23462027, 23462027, 24114622
